microRNA set: diacylglycerol kinase activity (GO:0004143)
Species: Mus musculus
Database: miEAA, GO Annotations indirect mature

microRNAs (12):
mmu-miR-409-5p mmu-miR-340-5p mmu-miR-466l-5p mmu-miR-15a-5p mmu-miR-3097-5p mmu-miR-466d-5p mmu-miR-466i-5p mmu-miR-26a-5p mmu-miR-17-5p mmu-miR-466k mmu-miR-1903 mmu-miR-5123
